Gene list: CJM
Species: Homo sapiens
Database: Harmonizome dataset CCLE Cell Line Gene Expression Profiles
Description: A immortal human cell line cell that has the characteristics: Human cell line derived from metastasis of cancer occurred in oral cavity, the same patient as T3M-1 Clone2 and T3M-1 Cl-10. (Cell Line Ontology, CLO_0050092)
Set type: cell line
Association: gene-cell line associations by differential expression of gene across cell lines
Measurement: gene expression by microarray

High expression (393):
CXorf58, PPP4R4, LOC284080, LOC152225, E2F7, UBAP1, PIGA, WASL, ETF1, COPB1, RAB39B, HBEGF, SPIRE1, CTH, AJUBA, C9orf85, PAWR, PLA2G4A, EIF2B2, GRPEL2, HSPA9, TFG, TSLP, TIGD2, SNW1,
GPATCH1, ZNF319, CPSF2, MFN2, TMEM40, BTBD7, NLRC4, SRGAP1, INHBE, TCP11L2, FBLIM1, PSAT1, IFT74, NAA35, ZBTB11, ZSCAN29, TSTD2, CASK, LOC100506083, TOX4, TMEM156, SLFN5, GOLGA5, RNMT, SPRYD3,
DAPP1, MARK3, TBX1, DDX10, SLC25A36, PRELID3A, ASB1, MED24, IL13RA2, UBE2L3, SRP19, CWC27, SLC3A2, KHNYN, GSS, KLC2, ENTPD3, UBLCP1, PHEX, VEGFA, MANBAL, PCK2, CSNK1G3, SREK1IP1, ENTPD4,
MIA2, ALKBH1, PGF, DCAF10, TNFRSF10B, ALG2, MOB2, ATXN1L, ZNF778, TRAF3, LARS1, ECM2, ADAM8, ACOT9, MAP1LC3B, ASNS, EIF5, UBE2D2, SOX15, COG5, IL24, CERS3, SNHG12, CCDC91, TBC1D23,
SOX7, BEST1, ZNF410, SLC38A2, VPS37A, ZXDA, MKKS, TFE3, MTX3, ZXDB, UPP1, CSF3, TMEM39A, FSIP1, SLC26A7, LOC100505782, SLC6A9, NKAP, PTPDC1, PAPPA2, JAG1, RELA, CRKL, ZNF354A, ZNF777,
HMGCL, GIN1, NAA50, FTSJ1, SPTY2D1, RLIM, GABPB1, CCDC59, XKRX, BNC1, PPP1R15A, GOSR2, MRPL40, MAPK6, SGTB, ZNF133, FKTN, DLL1, CEP104, IL33R, PTGS2, FEZ1, RNASE7, MXD1, CEBPB,
NAA30, TRPC4AP, HGS, IFT38, IPPK, BBX, EREG, SARNP, GTF2E2, TUG1, LCN2, NR1D2, KPNA4, SLC7A5, RMP64, UBE2D3, LOC440028, RB1CC1, SLC39A14, PNPLA4, TMF1, LAMP3, LAMB3, CCNJL, REXO4,
MMP1, INTS6, PPP2CA, HAUS6, RNF20, MAP4K5, BCLAF3, TRIML2, CGRRF1, CARS1, AFF4, IFNE, C4orf36, PRKAA1, ZZZ3, C9, MAPK1, GEMIN8, SLC9A1, GOSR1, MRGPRX3, IFRD1, TARS1, CSNK1A1, RBM22,
CDKN2B, STK17A, SESN2, ZNF383, BET1L, RILPL1, AP1AR, KRT10, ITCH, SLC4A7, ABCG1, IFT43, EIF2S2, SARS1, ESRP1, TAF1A, UBQLN1, ZNF571, MLH3, DGCR2, LOC284648, BCR, CYB561A3, LRRC8A, DR1,
LETM2, CCNT1, GLCE, SIPA1L1, TINAGL1, TP63, MFAP3, GMEB2, ALOXE3, LOC100506476, PLAC1, C22orf39, ZNF12, MOB3C, CHD2, SNAP29, SHMT2, ZNF630, RBMS2, MICAL2, MID2, CFAP251, TIMMDC1, TXNL4B, RAD50,
MYO1B, LY6K, LIN7C, ZFAND1, SLC38A1, CDK5RAP1, NRF1, BCL10, SYT16, FADS3, EIF5A2, ZBTB38, SLC9A8, SLC12A6, MIR31HG, LARP1, GPCPD1, FYB1, PPP2R5B, ZBTB40, ALKBH3, FAF2, TSC22D1, SIX4, ZNF148,
TNFRSF12A, TRMO, STYXL1, CHAC1, SLC67A1-AS, PFDN1, MNAT1, CDH5, BLCAP, IARS1, IL1A, SAT1, KLF10, CASC2, RBM39, TRIM25, DYNC1H1, CRYBG1, RFNG, HSPBAP1, NMNAT1, EXD2, LOC286059, TIGD6, IDNK,
FOXA2, CYP2B7P, LOC100272217, MED18, YY2, JMY, DNAJA2, TOP3B, SNX24, TRIB3, AARS1, FOXP1, WDR31, DDX52, MTHFD2, BRAP, RPP38, PRDX5, DCAF4, CEP170B, DMGDH, MARCHF5, CMSS1, CYP27B1, CCDC174,
SNHG1, CBX4, SPTSSB, COL17A1, ZFP90, GTPBP2, SMIM2-AS1, ZNF391, SLC22A4, TRIP11, IER3, BCL2L2, SSUH2, FOXK2, CEP120, UNC119B, WDR45B, YARS1, NHS, ZNF140, PHKA2, UPF3B, PCNX1, SGPP1, TAF9,
SRFBP1, NFIL3, ADORA2B, ITPRIP, C11orf58, CNIH1, IL1B, SNHG8, C10orf88, PNMA1, LINC00326, JAK2, PTPMT1, PPCS, ZMYM1, HARBI1, MTHFD2L, MUS81, CDH13, MRPL49, RYR2, ZBTB43, FBXO28, FUT1, SCFD1,
TECPR2, FAM120A, GSK3B, MED10, LCOR, LUZP1, TNFRSF10A, ADGRF4, LARP1B, PLXNA1, DVL1, ZFP69B, RBCK1, IL20RB, SEC16A, SIRT3, SLC25A43, ABITRAM

Low expression (436):
LIG1, MRPL9, SSBP4, PSMB4, SLC38A12, FOXC2, ASTN2, ANKRD45, ARHGEF25, FDPS, CACYBP, VKORC1, HGC6.3, PCSK7, CLN3, EHMT2, GRIK1, LINGO1, CNPPD1, MRPL34, BRAT1, TMEM132E, HSPB2, AKR7A2, DBI,
PCNA, GABARAP, HCN2, SEMA3E, CALR, UFC1, NDUFB8, RFX5, HSD3B1, EDA, SNAI1, SCAMP3, TMEM160, MDH1, SPO11, MCRS1, USP21, PPP1R17, SFI1, CIC, USP2, LOC100505920, MYOD1, C2orf76, CUTA,
KIAA0319, ACAA2, PIF1, NTHL1, USP28, PRMT1, DCDC2B, HMGB1, NDUFA7, PSMC5, ZNF793, LSS, NRM, TYMS, SNRPD2, DSCC1, IQCF5, TMEM143, PTRHD1, FOLR3, ELAVL3, DNMT1, TMEM145, NDUFV3, NAA38,
LOC100505841, LINC00615, SFPQ, HCFC1, RBX1, HAUS8, C6orf62, PVALB, AQP5, CLPTM1L, TMEM109, KCNK16, UNG, PPME1, OST4, SHROOM4, TMEM50B, TM7SF3, AGPAT1, PSMA2, FOLR1, SLC25A44, MCM6, BABAM1, USP5,
COX6B1, MCM3, ARHGDIG, PDE11A, ZNF865, COP1, CPA5, SGIP1, ASPNAT, ZNF444, KALRN, IVD, TAMALIN, TUBB, CARHSP1, NPPC, GADD45GIP1, AANAT, EIPR1, COQ8B, NUDT1, SSTR1, ARMC6, HSPBP1, KLF1,
CCNE1, ACO2, TNS2, CCT3, COL2A1, LOC286177, BARD1, KLHDC3, ZNF575, CXCR5, HSPA8, ARID5A, KIRREL2, ADAT3, ALKBH7, MUC3A, RABIF, SRSF7, CWC15, SLC37A4, UNK, RNF115, WHRN, ERVV-1, RBP4,
RAB11A, OSBPL7, ATP5MC3, DUSP15, GUCA2B, TLDC2, KRTAP19-3, RPL38, ALG8, ATP11A, HLA-DPB1, DEFA6, AGXT, OSGEPL1, THYN1, SPMIP5, LOC440981, BST1, NKX2-5, PDE4A, FKBP7, C2CD3, PNKP, ADRB3, TXN2,
ACAT2, LINC00324, GRIK4, IGHV3-73, MOS, SMCO4, TCN2, PRR29, CCDC167, DCAF6, CD1E, FBXO5, C19orf53, TEKTL1, COL24A1, ALDH9A1, KPNA2, NAGA, VSTM2L, GPATCH4, EXTL2, WDFY4, CABP1, ZNF71, ZBTB10,
ALAD, GRIK5, MYL6, PNMA3, PRADC1, ZFHX2, GAB4, GPR45, FAM32A, DRC2, PCDHB9, PGR, SLBP, RBM14, IRX1, BFSP2, SCP2, TBC1D7, MCEE, OGG1, LOC100128176, NPB, ELOF1, PROX2, IL4I1,
SRRT, LMBRD1, CHST10, MICOS13, GRWD1, SCUBE3, DACT1, PAX2, INSIG1, SF3A3, MCM5, SYN3, HHAT, RNPEP, CDC37, CPNE9, PDZD7, TTC36, LMAN1L, CDK20, POLR2I, FRG2C, SOX10, STARD8, EFNA2,
HAUS7, ARL6IP1, NEK3, PRDX6, MED25, MYOZ1, CRX, CLPB, PWP2, ABHD14A, DTNBP1, ELP2, PPM1D, TREML2, LOC100287576, SRRM3, FAM178B, ACTL7B, TRBC2, RFX1, GALK1, EEF2, GGT7, TCF19, FRY,
LRRC45, NFATC1, PTOV1, SORCS2, HYAL2, CYB561D2, RTEL1, MXD3, GPSM3, LAMTOR1, NES, MXRA8, UBA52, HMGN3, UBE2T, GPSM1, BCL7C, STMP1, DONSON, SNX27, WDR76, TP73, ENTREP3, SRSF2, PCBP3,
ALOX15, CCDC172, PPFIA3, NDUFS2, COA1, CSPG5, ADAM22, ZNF792, ARPC5, IDI1, TATDN2, XAB2, TAOK2, EPHA10, PLA2G2E, ALX4, TBCE, FTSJ3, SCN7A, LUM, TMTC4, FSTL3, CDH4, LRCH4, INGX,
SRBD1, IGDCC3, ANO7, RRM1, SRSF10, HIBCH, GTF3A, PAQR4, IGLV3-25, CNPY3, ZMYM3, PHTF1, REDIC1, LAMC3, IGFALS, CSH2, TMEM97, MAFG-AS1, ASPG, FAS-AS1, HMGN5, OLFML2B, ESRRB, PLCD1, AQP6,
GIPR, WDR62, TMEM255B, PIK3R6, PRKCG, SCN8A, ZNF135, LSM3, MAST3, RBBP8NL, SP7, PTPRZ1, PACSIN1, PIGC, TMEM219, CST7, SPATA13, TMEM108, PON1, SAYSD1, SLC66A1LP, CALCA, HDAC4, GBA3, INSR,
ZDHHC8BP, FUZ, FAM174B, HTN3, CD1A, EIF4E2, FAM124A, PARP1, LOC440434, LRRN1, ZNF438, MEA1, RELT, NDUFS5, DGCR5, SRSF3, RBM12, RRN3P3, AXIN2, TRPM8, MAEA, MRPS9, AKR7A3, OR11A1, XRCC5,
LOC100506446, GPI, PAPSS1, SLC8A2, SLC18A3, STARD7, LOC730101, EIF3D, CIRBP-AS1, SLC39A10, KLRG1, BEST3, SAP130, CALM3, CCNA1, CAPN5, CD7, TRIM24, SYCE1, OR2J3, NRGN, GPR4, LOC339807, PTDSS1, CRYBB3,
SLC4A1, C2orf72, PCSK4, NEFM, BMP3, B3GALT2, RRP9, NDUFA13, EEIG2, ARMC5, MUSK
